# small vestibular ganglion

Organism: Mus musculus (genes given as human orthologs)
Source: Harmonizome dataset MPO Gene-Phenotype Associations
Set type: phenotype
Association: gene-phenotype associations from phenotyping studies of knockout mice
Measurement: association by various assays depending on phenotype

reduced size of the vestibular ganglion or of the sensory neuron cell bodies associated with the eighth cranial nerve (Mammalian Phenotype Ontology, MP_0003987)

Genes (11):
SLITRK6, BDNF, MYO7A, NTF4, POU4F3, PAX2, HOXA1, NTRK2, GABRB3, TBX10, NTRK3

Link: http://www.informatics.jax.org/searches/Phat.cgi?id=MP:0003987
